Organism: Homo sapiens
Source: Harmonizome dataset GWASdb SNP-Phenotype Associations
Set type: phenotype
Association: gene-phenotype associations by manual GWAS curation
Measurement: genetic association by data aggregation from genome-wide association and other genetic association studies

Genes (111):
HNF1B, LOC643623, USP10, APBA2, KAT2B, LINC00189, CACNA2D3, ADAM12, LINGO2, DCC, ABCC1, FARP1, CACNA1C, OGFRL1, FRMD8, CPED1, TTC23, PCSK6, IQSEC3, ITPR2, MAN1B1, NEDD4L, SHROOM3, LOC146513, ZMYND15,
TTYH1, LOC100507195, BTNL2, ALKBH6, DOCK1, CLIP3, SRGAP1, SCARB1, PTPRO, PAQR5, GPA33, ADARB2, AIFM2, SP100, GTSF1, RNF168, RNLS, CNBD1, FAM13A, DPH6, MRPL23, FOXP1, PRLR, ARHGEF10, PPA2,
DLG2, PRKN, GNAI1, NUDT3, PITPNM3, FGFR2, DOCK5, CDH23, LRP1, DGKI, TMEM222, NRG3, CEP128, DSCAML1, DAB1, PKHD1, GABRB1, AADACL3, ARID1A, INSC, LOXHD1, MARCHF1, MTHFR, SLIT3, MROH2A,
RAI1, LOC100287010, MTUS1, ADGRB3, SASH1, ONECUT2, MAGI1, NDFIP1, XRN1, BBS12, GSTO1, ROBO2, TMPRSS4, SH2D7, CETN4P, PCSK2, SPPL2A, VWDE, CDYL2, PALLD, CTIF, KCTD16, FOXN3, CDHR3, IFNAR2,
FYN, CTNND2, TTC12, HEATR1, RIC1, LINC01630, GAS2, CACNG2, PEX1, GLRA3, MAPK4

Gene list: endometrial carcinoma
A endometrial cancer that is located_in the tissue lining the uterus. (Human Disease Ontology, DOID_2871)
Link: http://jjwanglab.org/gwasdb/gwasdb2/gwasdb2/go_trait/HP:0012114
